Term: ICD10:E700
Species: Homo sapiens
Database: DISEASES (Jensen lab), knowledge channel; confidence from 1 to 5

Genes annotated directly (4):
- GCH1 (GTP cyclohydrolase 1): confidence 4, UniProtKB-KW
- PAH (phenylalanine hydroxylase): confidence 5, MedlinePlus | confidence 4, UniProtKB-KW
- PTS (6-pyruvoyltetrahydropterin synthase): confidence 4, UniProtKB-KW
- QDPR (quinoid dihydropteridine reductase): confidence 4, UniProtKB-KW
